Organism: Arabidopsis thaliana
Source: Gene Ontology annotations
Aspect: biological process
Evidence codes: IBA biological aspect of ancestor; IMP mutant phenotype

Genes annotated directly (3):
- AT5G10020 (Leucine-rich receptor-like protein kinase family protein): involved in, IMP PMID:23820729; IBA
- PAP1: acts upstream of or within, IMP PMID:16299184
- TOR (target of rapamycin): involved in, IMP PMID:23542588

GO term: sucrose mediated signaling
The series of molecular signals mediated by the detection of sucrose.
Identifier: GO:0009745
Synonyms: sucrose mediated signalling
Parent terms: is a sugar mediated signaling pathway; part of cellular response to sucrose stimulus
